Organism: Homo sapiens
Source: Harmonizome dataset PANTHER Pathways
Set type: pathway
Association: protein-pathway associations from curated pathways
Measurement: association by literature curation

Genes (18):
TPI1 BPGM ALDOA ENO2 GAPDH PFKM GPI PGAM1 PGAM2 PKM HK2 HK1 PFKL PGAM4 ENO1 HKDC1 PKLR PGK1

Gene list: Glycolysis
The chemical reactions and pathways resulting in the breakdown of a carbohydrate into pyruvate, with the concomitant production of a small amount of ATP. Glycolysis begins with the metabolism of a carbohydrate to generate products that can enter the pathway and ends with the production of pyruvate. Pyruvate may be converted to acetyl-coenzyme A, ethanol, lactate, or other small molecules. (Gene Ontology, GO_0006096)
Link: http://www.pantherdb.org/pathway/pathDetail.do?clsAccession=P00024
